Organism: Homo sapiens
Source: miEAA, miRPathDB GO Biological process mature

microRNAs (1):
hsa-miR-33b-5p

microRNA set: response to acidic pH
